# peptide-N4-(N-acetyl-beta-glucosaminyl)asparagine amidase activity

Organism: Xenopus laevis
Source: Gene Ontology annotations
Aspect: molecular function
Evidence codes: IEA electronic annotation

Catalysis of the reaction: 4-N-(N-acetyl-D-glucosaminyl)-protein + H2O = N-acetyl-beta-D-glucosaminylamine + peptide L-aspartate. This reaction is the hydrolysis of an N4-(acetyl-beta-D-glucosaminyl)asparagine residue in which the N-acetyl-D-glucosamine residue may be further glycosylated, to yield a (substituted) N-acetyl-beta-D-glucosaminylamine and the peptide containing an aspartic residue.

Genes annotated directly (2):
- ngly1.L (N-glycanase 1 L homeolog): enables, IEA
- ngly1.S (N-glycanase 1 S homeolog): enables, IEA

Identifier: GO:0000224
Synonyms: PNGase
Parent terms: is a hydrolase activity, acting on carbon-nitrogen (but not peptide) bonds, in linear amides
